# EOMES (eomesodermin)

Organism: Homo sapiens
Source: ChEA3 tissue library, hematopoietic
Content: genes co-expressed with the factor in samples of this tissue

Co-expressed genes (300):
TRDV1, CNTNAP3P5, RP11-452D12.1, CYP4A44P, TRDJ1, TRDJ3, SAMD3, TRBC1, RP11-819M15.1, NAT8, SPDYE4, RPS7P3, SSX13P, GIMAP5, ZNRF2P2, TRDC, CACYBPP1, KRT18P28, ACTG1P20, KLRK1, VPS26AP1, KRT16P3, NTS, MUTYH, SH2D1B,
KRT16P1, MYL7, KRT16P2, KLRF1, NKX1-2, IL2RB, OR5H5P, ZAP70, PVRIG, OR7E101P, PTGDR, IRS4, TRDJ4, HMGB3P32, XCL1, ARHGAP40, ATP12A, CDHR1, GRP, DPY19L1P1, COX6A2, CER1, CD247, ZIC3, DIO3,
SOX17, TRBJ1-6, PRF1, SALL1, CLIC3, TRBJ1-4, EVX1, SLCO2A1, RP11-277P12.6, CD160, RP1-13D10.3, CLDN6, TBXT, FTH1P2, XCL2, FTH1P22, IL2RG, LIN28A, SFRP2, MATN3, GSC, GJA1, TIGIT, CRIPTO, LEFTY1,
PODXL, PTPRCAP, CD7, SP5, GZMA, LHX1, SPTSSB, RP11-706O15.8, FBN2, NLGN4X, ZNRF2P1, RPRM, GZMM, S1PR5, MMP23A, GZMK, CDH12P1, CDH12P3, RP11-974F13, LYPLA2, BAMBI, PLEKHF1, RBPMS, GATA6, PITX2,
PRTG, CIDEB, ZDHHC20P1, SPRY4, SHISA6, MAGEB17, CXCR6, APOL1, APLNR, SEC14L2, COP1, GIMAP7, SP6, CD2, BMP4, FTH1P15, STK25P1, PRSS35, GNLY, CALCR, KRT8, NCR1, TENM3, KLRB1, CNTNAP2,
PIH1D1, HEATR9, RP4-738P11.3, FASLG, GZMOP, CTSW, NES, HAND1, COL11A1, IL32, RP4-742C19.12, SH2D2A, LEFTY2, TRAJ60, TRGV5P, COL26A1, POFUT3, LRRN1, KLRC3, EPPIN-WFDC6, VPS25, PEG10, AOAH, ITLN2, SERPINA11,
RP4-738P11.4, TXK, SEPTIN1, FBXO2, TRGV7, RHOBTB3, IGHJ1P, AC009491.2, GRID2, CD46, GPR37, FLRT3, GIMAP4, MYBL1, LIN28B, ZNF90P1, TRGV2, HAS2, IL18RAP, KB-1269D1.8, GHSR, BMP2, FCRL6, KIR3DL2, DOK7,
RP11-359E7.3, CXCR3, GZMB, LYPD6, RP11-789L4.1, PIK3IP1, COL5A2, KIR2DL2, COL4A6, TRBC2, ENPP5, HLA-E, TRAJ38, MRPL10, TUBB2B, DNM1P30, SUMO4, SIGLEC7, BRSK1, CCL5, SLAMF6, TTC38, KRT18, AMZ2, GATA4,
TRABD2B, IFITM1, KLRD1, DOC2GP, TEAD2, SLC7A8, KLRC1, RP1-267D11.1, SIPA1L2, PLPP6, ISM1, TBC1D10C, FGD3, FREM2, KLRC2, CAPN8, CTD-3187F8.6, MYO3A, TRGC2, TRAJ55, CCKBR, ACTC1, ZIC2, BRPF1, CACNA2D2,
RTL8C, SYTL3, HCN4, FBN3, AMZ1, PSTPIP1, MYL12A, ALPK3, FAHD2CP, ELOCP31, P3H2, HAS3, RP5-1155K23.4, SYTL5, SPON2, MSX2, SIRPG, WLS, BEX4, FGFBP2, TRBJ1-5, SASH3, INPP5A, TNFSF14, ARHGAP9,
COLQ, GPRC5B, RP11-316J7.4, ANO4, FTH1P1, APMAP, CD3E, TRBJ1-1, DTHD1, MRPL14, RP11-690C23.5, VANGL2, LCK, GZMH, DENND2D, RPRD1B, DOK2, EFS, ZNF831, LDB2, KIR3DL1, KIR2DL3, CYP26A1, TRBV7-7, DGKK,
HSPB8, SHISA3, RAP1B, IL10RA, CDH2, RP11-40A7.2, CCL4, DAB1, REXO4, TRAJ43, MIF4GD, ABI3, CASP1, HAPLN1, AC092566.1, GPR68, TRAJ13, PCDH10, MYOM2, DUSP12, ANKRD1, MSMO1, CDX2, GPR65, FRAS1
